# hsa-miR-1249

Organism: Homo sapiens
Source: Harmonizome dataset TargetScan Predicted Conserved microRNA Targets
Set type: microRNA
Association: target gene-microRNA associations predicted using conserved miRNA seed sequences
Measurement: association by computational motif search

microRNA 1249. microRNAs (miRNAs) are short (20-24 nt) non-coding RNAs that are involved in post-transcriptional regulation of gene expression in multicellular organisms by affecting both the stability and translation of mRNAs. miRNAs are transcribed by RNA polymerase II as part of capped and polyadenylated primary transcripts (pri-miRNAs) that can be either protein-coding or non-coding. The primary transcript is cleaved by the Drosha ribonuclease III enzyme to produce an approximately 70-nt stem-loop precursor miRNA (pre-miRNA), which is further cleaved by the cytoplasmic Dicer ribonuclease to generate the mature miRNA and antisense miRNA star (miRNA*) products. The mature miRNA is incorporated into a RNA-induced silencing complex (RISC), which recognizes target mRNAs through imperfect base pairing with the miRNA and most commonly results in translational inhibition or destabilization of the target mRNA. The RefSeq represents the predicted microRNA stem-loop. [provided by RefSeq, Sep 2009] (NCBI Entrez Gene Database, 100302149)

Genes (5):
- EPHB2 (EPH receptor B2)
- HOXB8 (homeobox B8)
- MXD4 (MAX dimerization protein 4)
- SYNGR1 (synaptogyrin 1)
- SHANK3 (SH3 and multiple ankyrin repeat domains 3)

Link: http://www.targetscan.org/cgi-bin/targetscan/vert_70/targetscan.cgi?mirg=hsa-miR-1249
